Organism: Homo sapiens
Source: GenCC gene-disease validity submissions

Genes (1):
- ENPP1 (ectonucleotide pyrophosphatase/phosphodiesterase 1): definitive (autosomal recessive, ClinGen) PMID:9662402 PMID:12881724; strong (autosomal recessive, Labcorp Genetics (formerly Invitae)) PMID:253403 PMID:12881724; definitive (autosomal recessive, G2P) PMID:11159191 PMID:12881724; strong (autosomal recessive, PanelApp Australia) PMID:12881724 PMID:15605415

Disease: arterial calcification, generalized, of infancy, 1
Identifier: MONDO:0008817
